Disease: Usher syndrome, type 1A
Species: Homo sapiens
Database: DisGeNET, all sources
UMLS: C2931205
Class: Disease or Syndrome

Score 0.3 or more (5):
MYO7A USH1C PCDH15 USH1G CDH23

Score below 0.1, mostly text-mined (9):
USH2A ALDH7A1 GC GNAT2 OMP PLXNA2 RLBP1 TYR CIB2
